# congenital myopathy 9B

Organism: Homo sapiens
Source: Alliance of Genome Resources disease annotations
Evidence codes: IAGP association of genotype and phenotype

A congenital myopathy that is neonatal hypotonia followed by mildly delayed walking in childhood, mainly affecting proximal muscles, and that has material basis in homozygous mutation in the FXR1 gene on chromosome 3q28. Biallelic mutation in the FXR1 gene also causes CMYP9A.

Associated genes (1):
- FXR1 (FMR1 autosomal homolog 1): implicated, IAGP

Identifier: DOID:0081344
Synonyms: CMYO9B; CMYP9B; Congenital Myopathy 9B, Proximal, with Minicore Lesions; Congenital Proximal Myopathy with Minicore Lesions; MYOPMIL; ongenital proximal myopathy 9B with minicore lesions
Parent terms: is a autosomal recessive disease; is a congenital myopathy
